# SARS-CoV perturbation; 291 Down Genes from GEN3VA; Human bronchial epithelial 2B4 cells; Accession: GSE17400 Platform: GPL570; Entry 2

Organism: Homo sapiens
Source: Enrichr library COVID-19 Related Gene Sets 2021
Set type: gene sets from coronavirus studies: infection signatures, host interactors and screen hits
Resource: https://maayanlab.cloud/covid19/

Genes (263):
ABAT, ABLIM1, ACBD6, ACE2, ACP6, ADAT1, AHNAK2, AKR1B10, ALG10B, ALKBH6, ALYREF, AMFR, ANKRD36B, APOBEC3B, ARID4A, ARL13B, ASPM, ASRGL1, ATAD2, BBS2, BEX1, BEX2, BUB1B, CA2, CASC3,
CCDC106, CCDC152, CCDC28A, CCDC68, CCDC77, CD302, CDC20, CDC7, CDCA2, CDCA5, CDCA7L, CDCA8, CEACAM7, CENPC, CENPF, CENPK, CENPU, CENPW, CEP55, CFI, CHRAC1, CIPC, CIT, CRISP3, CRY1,
CYS1, DCPS, DCTD, DDHD2, DDX43, DDX60, DHX16, DIRAS3, DLGAP5, DMAP1, DMXL1, DNA2, DTL, E2F7, E2F8, EID2B, EIF3A, EOGT, ETFB, EZH2, FAM107B, FAM111B, FAM13B, FAM149A, FANCI,
FGFR3, FOXM1, FRAT2, FST, GALNT12, GDAP1, GIPC2, GMCL1, GNS, GPATCH1, GPNMB, GPR137C, GRHL2, GTF2F2, GTF2H3, GTSE1, HAUS6, HAVCR1, HELLS, HHAT, HJURP, HMGB3, HMGN5, HRAS, HS2ST1,
HSPA2, IDH2, IFI6, IFT74, IL20RB, IMPACT, IQGAP3, JPH1, KBTBD7, KDSR, KIF11, KIF14, KIF15, KIF20A, KIF2C, KIF4A, KLHL24, KNTC1, LAMB1, LAMB2, LAMP3, LIG1, LMNB2, LONRF2, LPGAT1,
LRRC19, LRRC45, MAD1L1, MAFF, MAN2A1, MASTL, MBNL3, MCM4, MCM5, MCM7, MCUR1, MED22, MED29, MELK, METRNL, MIS18A, MIS18BP1, MKI67, MMP1, MNS1, MPHOSPH9, MSH2, MTCL1, MTIF2, N4BP2,
NAA40, NBPF11, NCAPD2, NCAPD3, NCAPG, NCAPG2, NDC80, NEB, NHS, NOSIP, NRTN, NUF2, NUSAP1, ORC1, PBK, PCSK5, PDZK1, PET117, PGBD3, PHACTR3, PIGW, PIGZ, PLAC8, PLAGL1, PLEKHA6,
PNKP, PPL, PRC1, PRDX5, PRPS2, PRTFDC1, PSD3, PSIP1, RACGAP1, RAD51AP1, RBBP5, RDH14, RECQL, RFC2, RFC5, RHNO1, RMI1, RNASEH2A, RNF166, ROBO1, RRM1, RRM2, SAC3D1, SEC62, SEMA3E,
SERPING1, SHCBP1, SHPRH, SKA1, SLC16A7, SLC20A1, SLC26A2, SLC35E3, SLC7A11, SLFN13, SLX4IP, SMAD5, SMC2, SMC3, SMG1, SNRNP25, SNRPA1, SNX8, SPAG5, SPC24, SPIN4, STIL, SUMF1, SYBU, TAF1A,
TFPI2, THOP1, TK1, TMEM160, TMEM237, TNFAIP6, TPR, TPX2, TRHDE, TRIM59, TTC31, TTC32, TTF2, TUBA3C, TUBA3D, TUBB6, TUBG1, TXNDC16, UBAP2, UBE2S, UBE4A, UBL3, UCHL3, UHMK1, UNG,
USP1, VPS41, VPS4B, VPS51, VRK1, VSIG10L, WDHD1, ZNF431, ZNF566, ZNF623, ZNF791, ZNF850, ZWINT

Study: GSE17400
